positive regulation of hepatic stellate cell activation
Homo sapiens, miEAA, miRPathDB GO Biological process mature

microRNAs (2):
- hsa-miR-34c-5p
- hsa-miR-34a-5p
